U2 snRNA (2'-O-methyladenosine-N6)-methyltransferase activity
Mus musculus, Gene Ontology annotations

Catalysis of the reaction: a 2'-O-methyladenosine in U2 snRNA + S-adenosyl-L-methionine = an N6-methyl-2'-O-methyladenosine in U2 snRNA + S-adenosyl-L-homocysteine + H+; methylates the 6th position of adenine residues with a pre-deposited 2'-O-methylation.

Identifier: GO:0106347
Synonyms: U2 snRNA (2'-O-methyladenosine) m6 methyltransferase activity
Parent terms: is a snRNA methyltransferase activity
Aspect: molecular function
Evidence codes: IEA electronic annotation; ISO sequence orthology; ISS sequence or structural similarity

Genes annotated directly (1):
- Mettl4 (methyltransferase 4, N6-adenosine): enables, ISS; IEA; ISO
